Organism: Candida albicans SC5314
Source: Gene Ontology annotations
Aspect: biological process
Evidence codes: IBA biological aspect of ancestor; IEA electronic annotation

Genes annotated directly (1):
- MSS51 (Mss51p): acts upstream of or within, IEA

Genes annotated directly: involved in, IBA (6):
- CAALFM_C108470WA (uncharacterized protein)
- CAALFM_CR05970CA (bifunctional AAA family ATPase chaperone/translocase)
- CAALFM_C602460CA (uncharacterized protein)
- CAALFM_C207800WA (uncharacterized protein)
- CAALFM_C300340WA (uncharacterized protein)
- CAALFM_C102490CA (uncharacterized protein)

GO term: mitochondrial respiratory chain complex III assembly
The aggregation, arrangement and bonding together of a set of components to form the cytochrome bc(1) complex (also known as ubiquinol-cytochrome c reductase), in the mitochondrial inner membrane.
Identifier: GO:0034551
Synonyms: mitochondrial cytochrome bc(1) complex assembly
Parent terms: is a respiratory chain complex III assembly; is a mitochondrial respiratory chain complex assembly
